Organism: Homo sapiens
Source: Probes & Drugs

Targets (9):
- CYP1A2 (cytochrome P450 family 1 subfamily A member 2): biochemical pActivity 5.0
- CYP2C19 (cytochrome P450 family 2 subfamily C member 19): biochemical pActivity 5.05
- CYP2C9 (cytochrome P450 family 2 subfamily C member 9): biochemical pActivity 4.75
- CYP3A4 (cytochrome P450 family 3 subfamily A member 4): biochemical pActivity 4.8
- GAA (alpha glucosidase): biochemical pActivity 5.85
- KMT2A (lysine methyltransferase 2A): biochemical pActivity 5.35
- LMNA (lamin A/C): biochemical pActivity 4.45
- MAPT (microtubule associated protein tau): biochemical pActivity 4.85
- MEN1 (menin 1): biochemical pActivity 5.35

Compound: WX8
